regulation of B cell differentiation (GO:0045577)
Rattus norvegicus, miEAA, GO Annotations indirect mature

microRNAs (1):
rno-miR-130b-3p
